Organism: Gallus gallus
Source: miEAA, miRBase Family precursor

microRNAs (4):
gga-mir-302c, gga-mir-302d, gga-mir-302a, gga-mir-302b

microRNA set: mir-302
